adult cardial valve
Drosophila melanogaster, Alliance of Genome Resources curated wild-type expression

A deep fold in the posterior-most part of the adult foregut epithelium that is formed by the two inner layers of the adult proventriculus (cardia). The space between the two layers of this fold, hilus of the cardia, is filled with longitudinal muscle fibers. The cells of the epithelium are cuboidal to columnar and are vacuolate.

Identifier: FBbt:00003140
Synonyms: adult cardiac valve; adult esophageal valve; adult oesophageal valve; adult stomadeal valve; adult stomodaeal valve; adult stomodeal valve
Parent terms: is a multi-tissue structure; part of adult proventriculus

Genes expressed here (2):
- dsx (doublesex): (adult stage, in situ reporter) PMID:20454565
- Adh (Alcohol dehydrogenase): (adult stage, transcript expression) PMID:1756967; (adult stage, immunohistochemistry) PMID:1756967
